RAB26 (Homo sapiens): relations recorded in MSigDB transcription factor motif sets

RAB26 has its expression controlled by EGR1; EGR2; EGR3; MYOD1; POU2F1; REPIN1; SP1; SREBF1; TCF3.